Organism: Saccharomyces cerevisiae S288C
Source: Saccharomyces Genome Database phenotype annotations

Genes whose perturbation gives this phenotype (32):
- YHR020W (proline--tRNA ligase): conditional, classical genetics, permissive temperature (30°C), decreased resistance to amino acid analog thialysine but increased resistance to AZC PMID:33082270
- URA6 (bifunctional uridylate/adenylate kinase): conditional, classical genetics, permissive temperature (30°C), increased sensitivity to amino acid analogs L-thialysine, canavanine and L-azetidine-2-carboxylic ac PMID:33082270
- CDC34 (SCF E2 ubiquitin-protein ligase catalytic subunit CDC34): conditional, classical genetics, permissive temperature (30°C), increased sensitivity to amino acid analogs L-thialysine, canavanine and L-azetidine-2-carboxylic ac PMID:33082270
- MAK3 (peptide alpha-N-acetyltransferase MAK3): null, classical genetics, increased sensitivity to amino acid analogs L-thialysine and L-azetidine-2-carboxylic acid but not c PMID:33082270
- LST8 (TOR complex subunit LST8): conditional, classical genetics, permissive temperature (30°C), decreased resistance to amino acid analog thialysine but increased resistance to AZC PMID:33082270
- MOG1 (Ran GTPase-binding protein MOG1): null, classical genetics, increased sensitivity to amino acid analogs L-thialysine and L-azetidine-2-carboxylic acid but not c PMID:33082270
- RVS167 (amphiphysin): null, classical genetics, increased sensitivity to amino acid analogs L-thialysine and L-azetidine-2-carboxylic acid but not c PMID:33082270
- NUS1 (ditrans,polycis-polyprenyl diphosphate synthase): conditional, classical genetics, permissive temperature (30°C), increased sensitivity to amino acid analogs L-thialysine and L-azetidine-2-carboxylic acid but not c PMID:33082270
- MAK32 (Mak32p): null, classical genetics, increased sensitivity to amino acid analogs L-thialysine and L-azetidine-2-carboxylic acid but not c PMID:33082270
- ARC15 (Arc15p): conditional, classical genetics, permissive temperature (30°C), increased sensitivity to amino acid analogs L-thialysine, canavanine and L-azetidine-2-carboxylic ac PMID:33082270
- UBP6 (ubiquitin-specific protease UBP6): null, classical genetics, increased sensitivity to amino acid analogs L-thialysine and L-azetidine-2-carboxylic acid but not c PMID:33082270
- SWD2 (WD-repeat containing protein SWD2): conditional, classical genetics, permissive temperature (30°C), increased sensitivity to amino acid analogs L-thialysine and L-azetidine-2-carboxylic acid but not c PMID:33082270
- RPT6 (proteasome regulatory particle base subunit RPT6): conditional, classical genetics, permissive temperature (30°C), increased sensitivity to amino acid analogs L-thialysine, canavanine and L-azetidine-2-carboxylic ac PMID:33082270
- OPI8 (Dubious open reading frame; unlikely to encode a functional protein, based on available experimental and comparative sequence data; partially overlaps verified gene DID2/YKR035W-A): null, classical genetics, increased sensitivity to amino acid analogs L-thialysine and L-azetidine-2-carboxylic acid but not c PMID:33082270
- SEN2 (tRNA splicing endonuclease subunit SEN2): conditional, classical genetics, permissive temperature (30°C), decreased resistance to amino acid analog thialysine but increased resistance to AZC PMID:33082270
- SAD1 (mRNA splicing protein SAD1): conditional, classical genetics, permissive temperature (30°C), decreased resistance to amino acid analog thialysine but increased resistance to AZC PMID:33082270
- UBI4 (ubiquitin): null, classical genetics, increased sensitivity to amino acid analogs L-thialysine and L-azetidine-2-carboxylic acid but not c PMID:33082270
- ASE1 (Ase1p): null, classical genetics, increased sensitivity to amino acid analogs L-thialysine, canavanine and L-azetidine-2-carboxylic ac PMID:33082270
- HRP1 (Hrp1p): conditional, classical genetics, permissive temperature (30°C), increased sensitivity to amino acid analogs L-thialysine, canavanine and L-azetidine-2-carboxylic ac PMID:33082270
- RPN12 (proteasome regulatory particle lid subunit RPN12): conditional, classical genetics, permissive temperature (30°C), increased sensitivity to amino acid analogs L-thialysine, canavanine and L-azetidine-2-carboxylic ac PMID:33082270
- PRE4 (proteasome core particle subunit beta 7): conditional, classical genetics, permissive temperature (30°C), increased sensitivity to amino acid analogs L-thialysine, canavanine and L-azetidine-2-carboxylic ac PMID:33082270
- HSF1 (stress-responsive transcription factor HSF1): conditional, classical genetics, permissive temperature (30°C), increased sensitivity to amino acid analogs L-thialysine, canavanine and L-azetidine-2-carboxylic ac PMID:33082270
- VPS27 (ESCRT-0 subunit protein VPS27): null, classical genetics, increased sensitivity to amino acid analogs L-thialysine, canavanine and L-azetidine-2-carboxylic ac PMID:33082270
- CAB5 (putative dephospho-CoA kinase): conditional, classical genetics, permissive temperature (30°C), increased sensitivity to amino acid analogs L-thialysine, canavanine and L-azetidine-2-carboxylic ac PMID:33082270
- KRE28 (Kre28p): null, classical genetics, increased sensitivity to amino acid analogs L-thialysine, canavanine and L-azetidine-2-carboxylic ac PMID:33082270
- LAS17 (actin-binding protein LAS17): conditional, classical genetics, permissive temperature (30°C), increased sensitivity to amino acid analogs L-thialysine and L-azetidine-2-carboxylic acid but not c PMID:33082270
- NPP1 (nucleotide diphosphatase/phosphodiesterase NPP1): null, classical genetics, increased sensitivity to amino acid analogs L-thialysine and L-azetidine-2-carboxylic acid but not c PMID:33082270
- PAN1 (actin cytoskeleton-regulatory complex protein PAN1): conditional, classical genetics, permissive temperature (30°C), increased sensitivity to amino acid analogs L-thialysine and L-azetidine-2-carboxylic acid but not c PMID:33082270
- PUP2 (proteasome core particle subunit alpha 5): conditional, classical genetics, permissive temperature (30°C), increased sensitivity to amino acid analogs L-thialysine, canavanine and L-azetidine-2-carboxylic ac PMID:33082270
- DSL1 (Dsl1p): conditional, classical genetics, permissive temperature (30°C), increased sensitivity to amino acid analogs L-thialysine, canavanine and L-azetidine-2-carboxylic ac PMID:33082270
- TOA1 (transcription initiation factor IIA large subunit): conditional, classical genetics, permissive temperature (30°C), increased sensitivity to amino acid analogs L-thialysine and L-azetidine-2-carboxylic acid but not c PMID:33082270
- MOB1 (Mob1p): conditional, classical genetics, permissive temperature (30°C), increased sensitivity to amino acid analogs L-thialysine and L-azetidine-2-carboxylic acid but not c PMID:33082270

Phenotype: resistance to chemicals: decreased (L-thialysine)
Parent terms: is a resistance to chemicals: decreased
